Organism: Nakaseomyces glabratus CBS 138
Source: Gene Ontology annotations
Aspect: molecular function
Evidence codes: IEA electronic annotation

Genes annotated directly: enables, IEA (33):
ALA1, CAGL0A01760g, CAGL0A02090g, CAGL0A02112g, CAGL0A02189g, CAGL0C01947g, CAGL0D03542g, CAGL0D06556g, CAGL0E04400g, CAGL0F01133g, CAGL0F08459g, CAGL0G01606g, CAGL0G03091g, CAGL0G03311g, CAGL0H05049g, CAGL0H05775g, CAGL0H05907g, CAGL0H08602g, CAGL0H09372g, CAGL0I05104g, CAGL0I07579g, CAGL0I08723g, CAGL0J03652g, CAGL0J07744g, CAGL0J10230g,
CAGL0K11726g, CAGL0L04532g, CAGL0L08030g, CAGL0L12606g, CAGL0M08624g, CAGL0M12991g, FRS2, KRS1

Further genes annotated to more specific terms (2):
CAGL0G01364g, CAGL0K05313g

GO term: aminoacyl-tRNA ligase activity
Catalysis of the formation of aminoacyl-tRNA from ATP, amino acid, and tRNA with the release of diphosphate and AMP.
Identifier: GO:0004812
Synonyms: aminoacyl-tRNA synthetase activity
Parent terms: is a ligase activity, forming carbon-oxygen bonds; is a catalytic activity, acting on a tRNA
Child terms with annotated genes: arginine-tRNA ligase activity (1); glutamate-tRNA ligase activity (2); glycine-tRNA ligase activity (1); histidine-tRNA ligase activity (1); isoleucine-tRNA ligase activity (2); leucine-tRNA ligase activity (1); phenylalanine-tRNA ligase activity (1); proline-tRNA ligase activity (1)
